Paroxysmal ventricular tachycardia
Homo sapiens, Enrichr library PheWeb 2019

Set type: genes mapped to variants associated with a trait
Resource: http://pheweb.sph.umich.edu/

Genes (16):
- MYO10 (myosin X)
- SACK1B (scaffolding CK1 anchoring protein B)
- OR6K6 (olfactory receptor family 6 subfamily K member 6)
- GTSCR1 (Gilles de la Tourette syndrome chromosome region, candidate 1)
- PCSK1 (proprotein convertase subtilisin/kexin type 1)
- NAT1 (N-acetyltransferase 1)
- DRC7 (dynein regulatory complex subunit 7)
- FGF20 (fibroblast growth factor 20)
- LSAMP (limbic system associated membrane protein)
- ZNF23 (zinc finger protein 23)
- RIMBP2 (RIMS binding protein 2)
- PKDCC (protein kinase domain containing, cytoplasmic)
- ERN1 (endoplasmic reticulum to nucleus signaling 1)
- DCAF12L1 (DDB1 and CUL4 associated factor 12 like 1)
- PTPRU (protein tyrosine phosphatase receptor type U)
- LNPK (lunapark, ER junction formation factor)
